Motor delay
Homo sapiens, Enrichr library DisGeNET

Set type: genes associated with a disease
Resource: https://www.disgenet.org

Genes (231):
ABCC8, ACADSB, ACTA1, ADA2, ADAMTS2, AGK, AHCY, AHI1, ALDH5A1, ALS2, AP3B1, ARCN1, ASAH1, ASPM, ATL1, ATP6AP2, ATP6V0A2, ATP6V1A, ATP6V1E1, AUH, BCOR, BICD2, BIN1, BSND, CANT1,
CDC6, CHKB, CHRNA1, CHRNE, CHST14, CHST3, CIB2, CLCNKA, CLCNKB, COA5, COA7, COA8, COL12A1, COL2A1, COL6A1, COL6A2, COL6A3, COQ2, COQ7, COX10, COX14, COX20, COX6B1, CSTB, CTDP1,
CYP27B1, CYP2U1, DARS1, DARS2, DCX, DMD, DMXL2, DNM2, DPAGT1, DPYD, DYNC1H1, EGR2, EIF2AK3, EPG5, EXTL3, FASTKD2, FBN1, FBN2, FGD4, FGFR3, FKBP14, FKRP, FKTN, FLNA, FOXG1,
GBA1, GCK, GDAP1, GFM1, GFPT1, GHR, GJB1, GJC2, GRIN2B, GTF2E2, HEPACAM, HERC2, HGSNAT, HPRT1, HSD17B10, HYCC1, HYMAI, IARS2, IFT52, IGF1, IGF1R, IGF2, INPP5K, INS, ITGA7,
ITPR1, KCNC3, KCNJ11, KDM1A, KLC2, KLHL41, LAMA1, LAMA2, LARGE1, LIAS, LMNA, LTBP4, MAGEL2, MAPRE2, MBD5, MECP2, MED12, MED13L, MEF2C, MEGF10, MICU1, MKRN3, MKRN3-AS1, MLC1, MMP13,
MPZ, MT-TN, MT-TS1, MT-TW, MTMR2, MYO7A, NAA10, NDN, NEB, NEFL, NFIX, NKX2-1, NONO, NOTCH3, NPAP1, NT5C2, OPA1, PAX6, PCBD1, PCDH15, PDE10A, PDX1, PET100, PHKA2, PHKG2,
PIEZO2, PLAGL1, PLEC, PLOD1, PLXND1, PMP22, PNKP, PNP, POMGNT1, POMK, POMT1, POMT2, PREPL, PRKRA, PRPS1, PRX, PTCH1, PTCH2, PTPRQ, PWAR1, PWRN1, RBM8A, REV3L, RPS23, RPS6KA3,
RSPRY1, RUBCN, RYR1, SAMD9, SCN11A, SCN1A, SCN4A, SCO1, SCYL1, SELENON, SETBP1, SH3TC2, SHANK3, SLC12A6, SLC1A3, SLC6A8, SLC9A1, SMARCAL1, SNHG14, SNORD115-1, SNORD116-1, SNRPN, SOX5, SP7, SPARC,
SPART, SPEG, SPR, SRD5A3, STAT3, SUFU, SYNGAP1, TACO1, TAFAZZIN, TCF4, TH, TPM2, TPM3, TRIO, TRIP4, TRMT10A, TRPV4, TSHR, TTN, TUBA1A, TUBB, TUBB2B, UBE3A, USH1C, VDR,
VPS13B, WDR73, ZBTB24, ZEB2, ZFP57, ZNF592
